# NEK9 (NIMA related kinase 9)

Organism: Homo sapiens
Source: PTMsigDB
Category: kinase substrate sites curated by PhosphoSitePlus

Substrates and sites (5):
- MAP1LC3B (microtubule associated protein 1 light chain 3 beta): T50
- NEDD1 (NEDD1 gamma-tubulin ring complex targeting factor): S377
- NEK6 (NIMA related kinase 6): S206
- NEK7 (NIMA related kinase 7): S195
- NEK9 (NIMA related kinase 9): S944; T210
